myopia 6
Homo sapiens, GenCC gene-disease validity submissions

Identifier: MONDO:0012154

Genes (1):
- SCO2 (synthesis of cytochrome C oxidase 2): strong (autosomal dominant, G2P) PMID:23643385 PMID:25525168

Shown not to apply (1):
- SCO2 : disputed evidence (autosomal dominant, PanelApp Australia) PMID:26427993 PMID:29351582
